Organism: Caenorhabditis elegans
Source: WormEnrichr library RNAi Phenotypes WormBase 2018
Set type: genes associated with a phenotype

Genes (46):
aars-1 alg-1 alg-2 atg-7 B0250.7 B0336.7 C43E11.9 cars-1 cbp-1 cdc-6 chd-3 dars-1 dhcr-7 glp-4 gsk-3 hars-1 hbl-1 iars-1 iars-2 lars-1 let-418 lgg-3 lin-41 lit-1 mars-1
med-1 med-2 mep-1 mus-81 nars-1 nucl-1 pabp-2 pal-1 pars-1 pop-1 prx-10 rgr-1 rgs-5 rpl-8 sars-2 skn-1 spn-4 tars-1 unc-132 vars-1 yars-2

Gene set: cell differentiation variant WBPhenotype:0000354
